Organism: Candida tropicalis MYA-3404
Source: Gene Ontology annotations
Aspect: molecular function
Evidence codes: IEA electronic annotation

Genes annotated directly (1):
- CTRG_02770: enables, IEA

GO term: pantothenate kinase activity
Catalysis of the reaction: ATP + pantothenate = ADP + D-4'-phosphopantothenate.
Identifier: GO:0004594
Parent terms: is a kinase activity; is a phosphotransferase activity, alcohol group as acceptor
